Phenotype: pancreas lipomatosis
Species: Mus musculus
Database: Mouse Genome Informatics, Mammalian Phenotype annotations of single-gene genotypes
Description: an accumulation of abnormally localized or tumor-like fat in the pancreas
Identifier: MP:0003338
Synonyms: pancreatic lipomatosis
Parent terms: is a abnormal pancreas morphology

Genes whose perturbation gives this phenotype (2):
- Hnf1b (HNF1 homeobox B): Hnf1b<tm2Ics>/Hnf1b<+> PMID:33527355
- Pkd1 (polycystin 1, transient receptor potential channel interacting): Pkd1<tm1Jzh>/Pkd1<+> PMID:11689485
